GO term: negative regulation of blood vessel branching
Species: Macaca mulatta
Database: Gene Ontology annotations
Description: Any process that stops, prevents or reduces the frequency, rate or extent of blood vessel branching.
Identifier: GO:1905554
Synonyms: down regulation of branching involved in blood vessel morphogenesis; down regulation of patterning of blood vessels; down-regulation of branching involved in blood vessel morphogenesis; down-regulation of patterning of blood vessels; downregulation of branching involved in blood vessel morphogenesis; downregulation of patterning of blood vessels
Parent terms: is a negative regulation of angiogenesis; is a negative regulation of morphogenesis of an epithelium; is a regulation of blood vessel branching
Regulates: negatively regulates branching involved in blood vessel morphogenesis
Aspect: biological process
Evidence codes: IEA electronic annotation

Genes annotated directly (1):
- CTNND1 (catenin delta 1): involved in, IEA
